# MRPL3

Organism: Homo sapiens
Source: miEAA, miRTarBase mature

microRNAs (14):
hsa-miR-548ai, hsa-miR-4680-5p, hsa-miR-4533, hsa-miR-16-5p, hsa-miR-3202, hsa-miR-203b-3p, hsa-miR-484, hsa-miR-570-5p, hsa-miR-100-3p, hsa-miR-548ba, hsa-miR-7158-3p, hsa-miR-548ag, hsa-miR-92a-3p, hsa-miR-4252
